Set: short ribs
Species: Homo sapiens
Database: Harmonizome dataset HPO Gene-Disease Associations
Description: Reduced rib length. (Human Phenotype Ontology, HP_0000773)
Link: http://compbio.charite.de/hpoweb/showterm?id=HP:0000773
Set type: phenotype
Association: gene-phenotype associations by mapping disease genes to disease phenotypes
Measurement: association by data aggregation

Genes (38):
- SLC35D1 (solute carrier family 35 member D1)
- LBR (lamin B receptor)
- DDR2 (discoidin domain receptor tyrosine kinase 2)
- FGFR3 (fibroblast growth factor receptor 3)
- NKX3-2 (NK3 homeobox 2)
- COL2A1 (collagen type II alpha 1 chain)
- RUNX2 (RUNX family transcription factor 2)
- ORC1 (origin recognition complex subunit 1)
- SF3B4 (splicing factor 3b subunit 4)
- PORCN (porcupine O-acyltransferase)
- PTH1R (parathyroid hormone 1 receptor)
- LMX1B (LIM homeobox transcription factor 1 beta)
- DYNC2H1 (dynein cytoplasmic 2 heavy chain 1)
- ORC6 (origin recognition complex subunit 6)
- COL11A2 (collagen type XI alpha 2 chain)
- DYNC2I1 (dynein 2 intermediate chain 1)
- TTC21B (tetratricopeptide repeat domain 21B)
- CUL7 (cullin 7)
- TRIP11 (thyroid hormone receptor interactor 11)
- ALPL (alkaline phosphatase, biomineralization associated)
- IFT140 (intraflagellar transport 140)
- IFT122 (intraflagellar transport 122)
- IHH (Indian hedgehog signaling molecule)
- IFT172 (intraflagellar transport 172)
- EVC2 (EvC ciliary complex subunit 2)
- NEK1 (NIMA related kinase 1)
- EVC (EvC ciliary complex subunit 1)
- GNPTAB (N-acetylglucosamine-1-phosphate transferase subunits alpha and beta)
- SETBP1 (SET binding protein 1)
- COL11A1 (collagen type XI alpha 1 chain)
- SLC26A2 (solute carrier family 26 member 2)
- NSDHL (NAD(P) dependent 3-beta-hydroxysteroid dehydrogenase NSDHL)
- PTCH2 (patched 2)
- PTCH1 (patched 1)
- EZH2 (enhancer of zeste 2 polycomb repressive complex 2 subunit)
- WDR35 (WD repeat domain 35)
- SUFU (SUFU negative regulator of hedgehog signaling)
- FLNA (filamin A)
